Organism: Dictyostelium discoideum
Source: Gene Ontology annotations
Aspect: biological process
Evidence codes: IBA biological aspect of ancestor

Genes annotated directly: involved in, IBA (7):
dcd2A, dcd2B, sgkA, sgkB, sgkC, sptA, sptB

GO term: sphingosine biosynthetic process
The chemical reactions and pathways resulting in the formation of sphingosine (sphing-4-enine), trans-D-erytho-2-amino-octadec-4-ene-1,3-diol, a long chain amino diol sphingoid base that occurs in most sphingolipids in animal tissues.
Identifier: GO:0046512
Synonyms: sphingosine anabolism; sphingosine biosynthesis; sphingosine formation; sphingosine synthesis
Parent terms: is a sphingosine metabolic process; is a diol biosynthetic process; is a sphingoid biosynthetic process
